Transcription factor: MYB58 (AT1G16490)
Organism: Arabidopsis thaliana
Source: AGRIS AtRegNet (part 2 of 2)

DAP-seq targets, PMID 27203113, continued:
AT4G11690, AT4G11800, AT4G11860, AT4G11911, AT4G11970, AT4G12160, AT4G12220, AT4G12290, AT4G12545, AT4G12640, AT4G13070, AT4G13215, AT4G13263, AT4G13265, AT4G13450, AT4G13455, AT4G13470, AT4G13530, AT4G13600, AT4G13611, AT4G13615, AT4G13710, AT4G13760, AT4G13840, AT4G13918,
AT4G13970, AT4G14060, AT4G14165, AT4G14190, AT4G14200, AT4G14300, AT4G14345, AT4G14415, AT4G14420, AT4G14480, AT4G14620, AT4G14622, AT4G14720, AT4G14980, AT4G15020, AT4G15120, AT4G15150, AT4G15160, AT4G15240, AT4G15390, AT4G15450, AT4G15930, AT4G15960, AT4G15980, AT4G16060,
AT4G16090, AT4G16141, AT4G16380, AT4G16410, AT4G16465, AT4G16530, AT4G16563, AT4G16610, AT4G16640, AT4G16660, AT4G16670, AT4G16850, AT4G17100, AT4G17280, AT4G17360, AT4G17483, AT4G17690, AT4G17900, AT4G17920, AT4G17960, AT4G18070, AT4G18250, AT4G18300, AT4G18425, AT4G18596,
AT4G18670, AT4G18690, AT4G18720, AT4G18815, AT4G18820, AT4G18823, AT4G19110, AT4G19112, AT4G19450, AT4G19590, AT4G19645, AT4G19829, AT4G19925, AT4G20040, AT4G20250, AT4G20390, AT4G20840, AT4G20880, AT4G21620, AT4G21630, AT4G21640, AT4G22020, AT4G22066, AT4G22110, AT4G22190,
AT4G22290, AT4G22310, AT4G22320, AT4G22470, AT4G22485, AT4G22505, AT4G22754, AT4G22770, AT4G22785, AT4G23050, AT4G23364, AT4G23432, AT4G23490, AT4G23500, AT4G23840, AT4G23885, AT4G24015, AT4G24025, AT4G24070, AT4G24130, AT4G24290, AT4G24700, AT4G24710, AT4G24730, AT4G24790,
AT4G24975, AT4G25040, AT4G25320, AT4G25410, AT4G25510, AT4G25580, AT4G25680, AT4G25690, AT4G25830, AT4G26055, AT4G26220, AT4G26340, AT4G26390, AT4G26410, AT4G26483, AT4G26488, AT4G26540, AT4G26880, AT4G26940, AT4G26950, AT4G27020, AT4G27300, AT4G27570, AT4G27610, AT4G27740,
AT4G27852, AT4G28260, AT4G28290, AT4G28405, AT4G28450, AT4G28480, AT4G28780, AT4G28800, AT4G29000, AT4G29020, AT4G29030, AT4G29905, AT4G29970, AT4G30240, AT4G30350, AT4G30470, AT4G30825, AT4G30910, AT4G30970, AT4G30975, AT4G31100, AT4G31115, AT4G31150, AT4G31196, AT4G31270,
AT4G31320, AT4G31360, AT4G31490, AT4G31660, AT4G31760, AT4G31830, AT4G31880, AT4G32140, AT4G32272, AT4G32285, AT4G32350, AT4G32460, AT4G32475, AT4G32610, AT4G32870, AT4G32915, AT4G32950, AT4G33080, AT4G33540, AT4G33565, AT4G33890, AT4G34215, AT4G34880, AT4G35110, AT4G35170,
AT4G35220, AT4G35240, AT4G35690, AT4G35837, AT4G35850, AT4G35880, AT4G36105, AT4G36430, AT4G36560, AT4G36648, AT4G36680, AT4G36770, AT4G36808, AT4G36820, AT4G36945, AT4G36988, AT4G37100, AT4G37290, AT4G37620, AT4G37900, AT4G38030, AT4G38080, AT4G38120, AT4G38215, AT4G38710,
AT4G38860, AT4G38932, AT4G38980, AT4G39230, AT4G39320, AT4G39530, AT4G39550, AT4G39720, AT4G39756, AT4G39780, AT4G39838, AT4G39970, AT4G40045, AT59, AT5G01020, AT5G01090, AT5G01610, AT5G01715, AT5G01849, AT5G01870, AT5G01880, AT5G01890, AT5G02220, AT5G02240, AT5G02540,
AT5G02580, AT5G02850, AT5G02870, AT5G02890, AT5G02930, AT5G03010, AT5G03380, AT5G03490, AT5G03610, AT5G03705, AT5G03775, AT5G03810, AT5G03858, AT5G04860, AT5G05060, AT5G05190, AT5G05220, AT5G05320, AT5G05530, AT5G05640, AT5G05650, AT5G05830, AT5G05840, AT5G05945, AT5G06550,
AT5G06830, AT5G07020, AT5G07170, AT5G07310, AT5G07400, AT5G07475, AT5G07670, AT5G07710, AT5G07740, AT5G08090, AT5G08250, AT5G08300, AT5G08320, AT5G08480, AT5G08500, AT5G08660, AT5G08680, AT5G09450, AT5G09655, AT5G10130, AT5G10160, AT5G10210, AT5G10525, AT5G10680, AT5G10750,
AT5G11027, AT5G11090, AT5G11225, AT5G11400, AT5G11560, AT5G11580, AT5G11640, AT5G12060, AT5G12360, AT5G12400, AT5G12470, AT5G12850, AT5G12900, AT5G12940, AT5G12970, AT5G13181, AT5G13200, AT5G13520, AT5G13620, AT5G13900, AT5G14150, AT5G14360, AT5G14410, AT5G14470, AT5G14530,
AT5G14690, AT5G14700, AT5G14860, AT5G14970, AT5G14980, AT5G15200, AT5G15280, AT5G15670, AT5G15740, AT5G15790, AT5G15880, AT5G16040, AT5G16200, AT5G16336, AT5G16380, AT5G16460, AT5G16550, AT5G16590, AT5G16610, AT5G16720, AT5G16730, AT5G16740, AT5G16920, AT5G16960, AT5G17010,
AT5G17090, AT5G17160, AT5G17210, AT5G17380, AT5G17460, AT5G17590, AT5G17610, AT5G17630, AT5G17680, AT5G17820, AT5G17980, AT5G18190, AT5G18202, AT5G18230, AT5G18310, AT5G18730, AT5G18940, AT5G19060, AT5G19240, AT5G19257, AT5G19440, AT5G19485, AT5G19760, AT5G19890, AT5G19970,
AT5G20200, AT5G20500, AT5G20610, AT5G20880, AT5G20885, AT5G21050, AT5G22020, AT5G22040, AT5G22200, AT5G22270, AT5G22390, AT5G22620, AT5G22870, AT5G22890, AT5G22920, AT5G22930, AT5G23110, AT5G23155, AT5G23170, AT5G23180, AT5G23212, AT5G23390, AT5G23460, AT5G23520, AT5G23650,
AT5G23750, AT5G23890, AT5G23920, AT5G23950, AT5G24080, AT5G24260, AT5G24318, AT5G24350, AT5G24430, AT5G24580, AT5G24640, AT5G24680, AT5G24760, AT5G25070, AT5G25230, AT5G25300, AT5G25360, AT5G25950, AT5G26220, AT5G26300, AT5G26320, AT5G26330, AT5G26620, AT5G26622, AT5G26642,
AT5G26690, AT5G26710, AT5G26730, AT5G26731, AT5G26840, AT5G26960, AT5G27400, AT5G27430, AT5G27460, AT5G27490, AT5G27500, AT5G27650, AT5G27770, AT5G27889, AT5G27950, AT5G28180, AT5G28250, AT5G28469, AT5G28470, AT5G28500, AT5G28550, AT5G28560, AT5G28642, AT5G28672, AT5G28673,
AT5G28773, AT5G28776, AT5G28790, AT5G28821, AT5G28845, AT5G28940, AT5G29056, AT5G29762, AT5G31092, AT5G31804, AT5G31821, AT5G31838, AT5G31845, AT5G32450, AT5G32513, AT5G33150, AT5G33200, AT5G33388, AT5G33404, AT5G34431, AT5G34581, AT5G34780, AT5G35111, AT5G35205, AT5G35230,
AT5G35320, AT5G35416, AT5G35560, AT5G35608, AT5G35732, AT5G35800, AT5G35860, AT5G35918, AT5G35960, AT5G36905, AT5G36920, AT5G36937, AT5G37250, AT5G37320, AT5G37530, AT5G37620, AT5G37710, AT5G37740, AT5G37795, AT5G37880, AT5G38220, AT5G38400, AT5G38520, AT5G38680, AT5G38750,
AT5G38790, AT5G38870, AT5G39205, AT5G39230, AT5G39350, AT5G39410, AT5G39450, AT5G39600, AT5G39990, AT5G40000, AT5G40110, AT5G40140, AT5G40150, AT5G40400, AT5G40450, AT5G40590, AT5G40700, AT5G40800, AT5G40920, AT5G41140, AT5G41390, AT5G41450, AT5G41491, AT5G41530, AT5G41680,
AT5G41690, AT5G41730, AT5G42010, AT5G42060, AT5G42092, AT5G42150, AT5G42232, AT5G42310, AT5G42323, AT5G42410, AT5G42490, AT5G42510, AT5G42567, AT5G42620, AT5G42655, AT5G42740, AT5G42785, AT5G42830, AT5G42910, AT5G42940, AT5G43190, AT5G43310, AT5G43415, AT5G43930, AT5G44170,
AT5G44350, AT5G44400, AT5G44418, AT5G44470, AT5G44568, AT5G44630, AT5G44720, AT5G44730, AT5G45113, AT5G45116, AT5G45190, AT5G45290, AT5G45360, AT5G45640, AT5G45670, AT5G45950, AT5G46080, AT5G46115, AT5G46160, AT5G46220, AT5G46580, AT5G46650, AT5G46730, AT5G46780, AT5G46840,
AT5G46910, AT5G46915, AT5G47000, AT5G47030, AT5G47060, AT5G47250, AT5G47530, AT5G47710, AT5G47800, AT5G47818, AT5G47940, AT5G48050, AT5G48490, AT5G48530, AT5G48550, AT5G48655, AT5G48700, AT5G48790, AT5G48830, AT5G49180, AT5G49334, AT5G49350, AT5G49420, AT5G49440, AT5G49465,
AT5G49540, AT5G49690, AT5G49760, AT5G49860, AT5G50010, AT5G50011, AT5G50012, AT5G50360, AT5G50370, AT5G50860, AT5G50915, AT5G50930, AT5G50970, AT5G51105, AT5G51140, AT5G51410, AT5G51510, AT5G51540, AT5G51590, AT5G51670, AT5G51780, AT5G51800, AT5G51910, AT5G51920, AT5G51970,
AT5G51980, AT5G52180, AT5G52390, AT5G52530, AT5G52550, AT5G52552, AT5G52710, AT5G52901, AT5G53030, AT5G53144, AT5G53220, AT5G53540, AT5G53588, AT5G53590, AT5G53770, AT5G53990, AT5G54100, AT5G54150, AT5G54661, AT5G54830, AT5G55600, AT5G55620, AT5G55670, AT5G55856, AT5G56200,
AT5G56310, AT5G56350, AT5G56370, AT5G56770, AT5G56865, AT5G56890, AT5G56900, AT5G56975, AT5G57120, AT5G57200, AT5G57840, AT5G58000, AT5G58090, AT5G58150, AT5G58160, AT5G58375, AT5G58495, AT5G58660, AT5G58790, AT5G58830, AT5G58900, AT5G59050, AT5G59080, AT5G59470, AT5G59740,
AT5G59860, AT5G60022, AT5G60060, AT5G60160, AT5G60580, AT5G60700, AT5G60710, AT5G60940, AT5G61050, AT5G61240, AT5G61290, AT5G61510, AT5G61550, AT5G61570, AT5G61620, AT5G61670, AT5G61865, AT5G61890, AT5G61970, AT5G61997, AT5G62210, AT5G62260, AT5G62350, AT5G62460, AT5G62710,
AT5G62780, AT5G62890, AT5G63440, AT5G64030, AT5G64130, AT5G64816, AT5G65240, AT5G65250, AT5G65380, AT5G65533, AT5G65687, AT5G66005, AT5G66053, AT5G66120, AT5G66180, AT5G66220, AT5G66240, AT5G66260, AT5G66600, AT5G66770, AT5G66820, AT5G66950, AT5G67020, AT5G67090, AT5G67290,
AT5G67430, AT5G67455, AT5G67510, AT5G67620, AT5G67640, ATA1, ATATH8, ATCAD4, ATCHX7, ATCSLA09, ATCSLA15, ATCSLB05, ATERDJ3A, ATG12A, ATG18C, ATG18G, ATG2, ATG8G, ATGA2OX1, ATGA2OX3, ATHM2, ATHSRP54A, AtIPCS1, ATL2, ATL43,
ATMIN7, ATMPK8, ATMS1, ATP-PRT2, ATPMEPCRD, ATR2, ATRER1C1, ATS3, AtSec20, ATU2AF35A, ATU2AF65A, ATX2, ATXR6, AUX1, AVP1, AZG2, BAC2, BAM3, BAM4, BAN, BAT5, BBD1, BBX10, BBX19, BBX26,
BBX29, BBX31, BCA4, BCAT-1, BCAT4, BCDH BETA1, BCE2, BEH4, BEL10, BETA-VPE, BGAL10, BGAL5, BGAL7, BGAL8, BGLU17, BGLU31, BGLU45, BGLU46, BGLU47, bHLH093, BHLH101, BIL4, BIM1, BIO1, BIP1,
BIR1, BIR6, BLH4, BLH6, BNQ2, BOU, BPC6, BR6OX2, BRG1, BRI1, BRIZ2, BRL2, BRL3, BRXL4, BSK5, BSL2, BSL3, BTF3, BXL1, BXL3, BZIP17, bZIP19, bZIP2, bZIP23, bZIP5,
bZIP6, BZS1, C4H, CA1, CAB1, CAD5, CAD9, CAK4, CAM9, Cand1, Cand8, CARA, CASP2, CASP5, CAX3, CB5-B, CB5-C, CBL, CBR, CCD1, CCH, CCoAOMT1, CCR1, CCR4, CCS,
CDF1, CDG1, CDKB2;2, CDKD1;1, CEF, CEL2, CEP1, CER1, CER4, CER9, CES101, CFIM-25, CHIL, CHR5, CHX12, CHX25, CHX6A, cICDH, CID3, CID9, CINV1, CINV2, CIP111, CIPK12, CIPK18,
CIPK8, CK1, CKI1, ckl10, CKL13, CKL2, ckl7, ckl8, CKS1, CLASP, CLE11, CLE17, CLE5, CLE7, CLH2, CLPB2, CLPB4, CLV1, CM1, CM3, CNGC10, CNGC14, CNX5, COB, COL4,
COL5, COP9, COQ3, COX15, CP1, CP12-3, CPD, cpHsc70-1, cpHsc70-2, CPK15, CPK27, CPK30, CPK7, CPL1, CPL3, CPN60A, cPT5, CR4, CRF3, CRK29, CRLK1, CRLK2, CRS1, CRT1, CRTISO,
CRY3, CSA1, CSD2, CSLA02, CSLA07, CSLB06, CSLC04, CSLC6, CSLE1, CSR1, CTEXP, CUE1, CUL2, CW7, CW9, CWLP, CXE12, CYCA3;3, CYCD4;1, CYCD5;1, CYCD7;1, CYCJ18, CYCP1;1, CYCP3;2, CYP51G2,
CYP704B1, CYP705A1, CYP705A22, CYP705A6, CYP706A6, CYP707A3, CYP710A2, CYP71A28, CYP71B12, CYP71B38, CYP721A1, CYP76C2, CYP76G1, CYP77B1, CYP79B2, CYP79F1, CYP81D6, CYP81H1, CYP82C3, CYP82C4, CYP86A2, CYP86A4, CYP86A8, CYP86B1, CYP89A6,
CYP96A14P, CYP96A8, CYP98A3, CYSC1, CZF1, D6PK, D6PKL1, DAC, DAF1, DBR1, DCP1, ddf2, DDL, DEAR2, DEAR3, DEG1, DEG13, DEK1, DER2.2, DET1, DFB, DFL1, DFR, DGAT3, DGL,
DHDPS1, DHNAT1, DIC2, DIM1A, DIN2, DIR5, DIR6, DJ1F, DL1, DLAH, DMP7, DMS11, DOF2, DOF4.3, DOF4.5, DOX1, DPB2, DPBF2, DRIP2, DRL1, DRM3, DRP5A, DUF6, DUR3, DWF1,
EB1B, ECB2, ECI1, ECT1, ECT11, EDA4, EDA9, EDS5, EER4, EGL3, EHD1, EIF2, EIF4G, ELF3, ELF4-L1, ELF5, ELF8, ELF9, ELI3-1, ELI3-2, EMB1080, EMB1135, EMB1144, emb1211, EMB1241,
emb1273, emb1441, EMB1674, emb1997, EMB2001, EMB2016, EMB2083, EMB2217, EMB2247, emb2411, emb2735, EMB2745, EMB2768, EMB2775, EMB3011, EMB3114, EMB3135, EME1B, EMS1, ENO1, ENOC, ENODL14, ENODL18, ENODL20, ENODL21,
ENP, EOL2, EP1, ERA1, ERCC1, ERD4, ERF104, ERF12, ESB1, ESE3, ESK1, ESP, ESP1, ETR2, EX2, EXL3, EXO70C2, EXO70G1, EXO70G2, EXPA1, EXPA11, EXPA14, EXPA15, EXPA17, EXPA5,
EXPA8, EXPA9, EXT10, F3H, F8H, FACE2, FACT, FAD2, FAD3, FAD5, FADA, FAF4, FAP3, FAR5, FAR7, FASS, FATB, FBA8, FC2, FD3, FdC1, FER, Fh5, FKF1, FLD,
FLK, FLN1, FLR1, FLS6, FP3, FRA8, FRK1, FRO3, FRO6, FRO8, FRS4, FRUCT5, FT, FTM1, ftsh4, FUS9, FUT8, FWA, FY, G-TMT, G18F, G2484-1, G3Pp5, G6PD6, GA20OX1,
GA20OX4, GA2OX2, GAD5, GAMMA CA2, GAMMA-TIP, GATA1, GATA3, GATA9, GATB, GATL10, GATL5, GAUT11, GCD1, GCS1, GDI1, GEA6, GFAT, GH9B1, GH9B18, GH9B5, GH9B9, GH9C2, GHR1, GID1B, GIK,
GIP1, GIP2, GlcNAc1pUT1, GLDH, GLDP2, GLK2, GLN1;4, GLP5, GLP8, GLR2.6, GLR3.5, GLT1, GLTP3, GLU2, GLY3, GLYI4, GME, GolS10, GONST1, GONST4, GORK, GPAT6, GPAT7, GPDHC1, GPDHp,
GPT1, GR-RBP1, GR1, GRF3, GRF4, GRP23, GRP5, GRXS13, GS2, GSA1, GSK1, GSO2, GSR2, GSTF12, GSTU20, GSTU21, GT13, GTL1, GulLO5, GulLO6, GUN1, GUS3, GYRB1, GYRB2, HA2,
HAG1, HAK5, HAM4, HB-3, HB18, HB21, HB26, HB31, HCD1, HCF101, HCT, HDA05, HDG1, HDG10, HDG4, HDG7, HEC2, HEMG2, HEXO3, HHP1, HHP2, HIRA, HIT1, HKT1, HMA2,
HMA4, HMG, HMGB6, HMGS, HMT-1, HO3, HOG1, HOL2, HSC70-1, HSF4, HSFA1E, HSFA3, HSFA6B, HSFB4, HSI2, HSL1, HSL2, HSP81-2, HSP93-III, HST, HTA11, HTH, HTR12, HXK1, HY5,
IAA15, IAA18, IAA19, IAA29, IAA34, IAGLU, IBS1, ICK1, ICK3, IDD16, IDD2, IDL1, IDL5, IGMT5, ILL2, ILL6, IMPA-2, IMPA-7, IMPL2, INO80, INP1, INT1, INT3, IOS1, IPT6,
iqd17, IQD22, IQD23, IQD25, IQD3, IQD31, IQD6, iqd9, IRT1, IRX1, IRX15-L, IRX3, IWS1, J20, JAZ5, JOSL, KAB1, KAK, KAS III, KAT5, KCO2, KCS10, KCS11, KCS2, KCS8,
KLCR3, KNAT1, KNAT3, KNAT7, KOR2, KPL, KRP2, KT1, KUP11, La2, LAC11, LAC12, LAC13, LAC17, LAC2, LAC8, LACS1, LACS2, LACS4, LACS8, LAG1, LAS1, LAZ5, LBD20, LBD38,
LCB1, LCR12, LCR28, LCR35, LCR37, LCR45, LCR5, LCR66, LCR86, LCV3, LEA, LFR, LGT9, LHCB2.1, LHCB2.3, LHT1, LIP1, LOG1, LOG5, LOG6, LOJ, LOL1, LON2, LOV1, LOX1,
LPAT3, LPD1, LPLAT1, LPR1, LpxK, LRB1, LSH1, LSM6B, LSP1, LST8-2, LTA2, LTP6, LTPG1, LTPG2, LUL3, LUP5, LURE1.2, LYK5, LysoPL2, LZF1, MAA3, MAC3B, MAG2, MAMI, MAN6,
MAP1B, MAP65-1, MAP65-4, MAP70-2, MAP70-5, MAPKKK15, MAPKKK18, MAPKKK9, MAPR3, MBD02, MBP1, MBP2, MCM10, MCT1, MED21, MED22B, MEE15, MEE26, MEE3, MEE32, MEE34, MEE53, MEE55, MEE62, MEKK1,
MES6, MIF3, MIND, MIOX1, MIR159a, MIR165a, MIR166e, MIR167a, MIR167d, MIR169b, MIR171b, MIR171c, MIR172b, MIR2111a, MIR319b, MIR395c, MIR396b, MIR418, MIR828, MIR858a, MIR866, MIR867, MIR869, MKK2, MKK3,
MKK4, MKK9, MKS1, ML1, MLO3, MLP423, MLS, MMT, MOS2, MOT1, MPK15, MPK4, MPK7, MPPBETA, MRE11, MRH6, MRU1, MS2, mSFC1, MSH4, MSH6, MSL3, MSR2, MSRB2, MSRB6,
MSRB8, MSS1, MT1C, MTHFR1, MTHFR2, MUB6, MUG7, MUG8, MUR1, MYB118, MYB12, MYB120, MYB26, MYB3, MYB305, MYB32, MYB33, MYB39, MYB3R-3, MYB4, MYB43, MYB49, MYB4R1, MYB54, MYB56,
MYB58, MYB62, MYB63, MYB68, MYB7, MYB82, MYB84, MYC2, NAC006, NAC007, NAC010, NAC014, NAC057, NAC066, NAC088, NAC096, NAC099, NAC2, NAC3, NAC6, NADK2, NAI1, NAP57, NAPRT2, NAT12,
NAT7, NBR1, NCED5, NCRK, NCS1, NDA2, NDL2, NEDD1, NEK5, NET3A, NF-YA6, NF-YA8, NF-YC4, NF-YC8, NFD3, NGA1, NGA3, NHL3, NHX1, NiaP, NIMIN-3, NIP1, NIP2, NIP2;1, NIR1,
NIT3, NIT4, NPGR2, NPH4, NQR, NRB4, NRPB10, NRPE5, NRS/ER, NRT1.1, NRT1.6, NRT2.3, NRT2.6, NS2, NSH3, NSP1, NSP2, NTMC2T5.2, NTRA, NTT, NTT1, NUC, NUDT18, NUDT7, NUDT9,
NUDX23, NUP155, OBP2, OCT1, OCT2, OEP16-1, OEP16-3, OEP80, OFP13, OFP15, OFP17, OFP5, OFP8, OLI2, OMR1, OPT3, ORC4, ORP1C, ORP2B, OSB4, OSM34, OTP85, P4H5, PAB1, PAH2,
PAL1, PAL2, PAL4, PAN, PAO3, PAP1, PAP10, PAP20, PAP25, PAP3, PAP85, PAR2, PARP2, PAS1, PAS2, pBRP2, PCK2, PCS1, PD1, PDCB3, PDE329, PDF1, PDIL1-1, PDIL5-1, PDLP3,
PDLP7, PDX2, PEN1, PEN3, PEPR1, PEPR2, PER64, PERK10, PERK2, PEX1, PG2, PGDH, PGK, PGL4, PGM, PGSIP4, PGSIP8, PHO2, Phox2, PHR1, PHT1;2, PHT1;4, PHT1;7, PHT2;1, PHT4;2,
PHYE, PI-4KBETA1, PIE1, PIF4, PIL6, PIN1, PIP2;5, PIP2;8, PIP2E, PIP5K1, PIP5K2, PIRL1, PIRL2, PIT1, PK1, PK1B, PKDM7D, PKP-BETA1, PKp3, PLC9, PLDBETA2, PLDGAMMA2, PLMT, PLP1, PLP5,
PLP9, PMAT2, PME1, PMEPCRF, PMH1, PMI1, PMSR2, PMZ, Pnsl5, POK, POK2, POLGAMMA1, POR C, PP2-A13, PP2-A4, PP2-B14, PP2-B15, PPD1, PPOX, PR4, PRA1.B2, PRA1.G2, PREP1, PRK, PRK1,
PRL, PRMT4A, PROPEP3, PROPEP4, PRORP2, PROT1, PRP1, PRP39-2, PRP4, PRPS20, PRR1, PRR3, PRS, PRXR1, PS1, PS2, PSAD-1, PSAG, PSAN, PSAT, PSAT1, PSBY, PSD1, PSS1, PTAC18,
PTR6, PUB12, PUB13, PUB43, PUB49, PUCHI, PUM11, PUM15, PUM21, PUM3, PUP11, PUP16, PUP3, PUP6, PUP8, PUR ALPHA-1, PUR2, PUX5, PWD, PXN, PYL10, PYL13, PyrD, QQT2, QRT1,
QRT2, QRT3, QSOX2, QUL1, QWRF2, RA-5, RAB1A, RABA1f, RAD51, RAD52-2, RALF1, RALFL24, RAN1, RAN4, RAP2.2, RAP2.4, RAP2.7, RAPTOR1, RbcX2, RBK1, RBOHD, RBP47A, RBP47C, RCF3, RCI2A,
RCI2B, RCI3, RD19, RD21A, RD21B, RD22, RE2, RECA2, REV3, RFC2, RFC3, RFR1, RGF4, RGF8, RGL1, RGL2, RGP1, RGP5, RGXT3, RHA1, RHA3B, RHM1, RHS17, RIC5, RIN1,
RIN2, RING, RING1B, RIP2, RIP3, RIP5, RIPK, RK3, RKL1, RLP1, RLP11, RLP13, RLP18, RLP20, RLP21, RLP27, RLP3, RLP30, RLP31, RLP32, RLP36, RLP4, RLP6, RMA3, RNL,
RNR2A, RNR2B, ROC1, ROF1, ROP1, ROP2, ROPGEF3, ROPGEF8, RPB5D, RPB5E, RPK1, RPL21C, RPL23AB, RPL9, RPS1, RPS10B, RPSAb, RPT1A, RR24, RRA3, RRC1, RRF, RRP41, RRTF1, RS40,
RTFL11, RTFL15, RTFL17, RTFL22, RTV1, RUL1, RUP2, RUS6, RUXF, RWP1, RXF26, SAC8, SAD2, SADHU9-1, SAG20, SAHH2, SAM-2, SAM1, SAMC1, SAMC2, SAPX, SAR2, SBP2, SBT5.4, SCAMP5,
SCL1, SCL30, SCL8, scpl10, scpl25, scpl28, scpl29, scpl39, scpl48, SCR, SCRL14, SCRL15, SD1-29, SDD1, SDG14, SDH2-2, SDHAF2, SDN1, SDR2, SEC, SEC5A, SEN1, SEOR1, SESA4, SETH5,
SFH3, SGB1, SGR5, SHM1, SHM4, SHM6, SHM7, SHS1, SIC, SIEL, SIP2, SIS3, SK2, SK32, SK42, SKP2B, sks8, SLP3, SMC3, SMT1, SMT2, SNF7.2, SNOR108, SnRK1.3, SOS3,
SOT12, SOT16, SOT17, SPCH, SPDS1, SPH1, SPI, SPL11, SPL7, SPPL4, SRF1, SRF3, SRF6, SS2, SS3, SSR16, ST2A, ST4B, STIPL1, STO, STP1, STP12, STR18, STY1, SUB,
SUB1, SUC1, SULTR1;2, SULTR3;1, SUR1, SURF1, SUT2, SUVH6, SUVH9, SUVR1, SUVR2, SUVR4, SVL3, SWEET10, SYP122, SYP125, SYP61, TADA, TAF11, TAO1, TAR1, TBL2, TBL30, TBL32, TBL33,
TBL38, TBL45, TBL7, TCH4, TCP20, TCP5, TCP9, TCX2, TDT, TED6, TET14, TGA4, TH1, THE1, THO5, TIC, Tic20-IV, Tic32-IVa, TIFY8, TIL, TIP1;3, TIP3;1, TKPR2, TLL1, TLP1,
TMO6, tny, TOC1, TOC120, TOC132, TOC75-IV, TOP1ALPHA, TOP3A, TPD1, TPP2, TPPJ, TPR14, TPS10, TPX1, TRA2, TRFL5, TRM11, TRM13, TRM14, TRM20, TRM4, TRN1, TRO, TROL, TRP1,
TRX1, TRX3, TSA1, TSB1, TSB2, TSBtype2, TSF, TT2, TT7, TTG2, TTL1, TTL2, TTN1, TTN7, TUA5, TUA6, TWN2, UAP56a, UBA 2, UBC23, UBC3, UBC35, UBC5, UBP1A, UBP21,
UBQ12, UBQ7, UBQ9, UCC1, UCC2, UCL1, UF3GT, UGT71B6, UGT73B2, UGT73B4, UGT74B1, UGT74D1, UGT74F1, UGT78D1, UGT78D2, UGT85A7, UGT88A1, UGT89B1, ULI3, UMAMIT19, UMAMIT29, UMAMIT31, UMAMIT32, UMAMIT36, UMAMIT37,
UMAMIT4, UNE7, UPL1, UPL2, UVH3, UXS6, VAMP723, VAMP725, VAP27-1, VAP27-2, VAR1, VAR2, VCS, VEL1, VEP1, VFB2, VGD1, VIN3, VIP1, VIP2, VIP5, VLN3, VLN4, VPS24.1, VPS41,
VPS45, VPS60.1, VRN1, VSR2, VSR6, VTI13, WAKL1, WAV2, WCRKC2, WDL1, WDR5b, WEB1, WIH1, WIN1, WIN2, WLIM2a, WNK10, WNK4, WPP1, WPP3, WRKY15, WRKY25, WRKY27, WRKY28, WRKY48,
WRKY49, WRKY62, XBAT34, XERICO, XI-I, XIE, XIP1, XND1, XPB1, XPL1, XTH20, XTH25, XTH30, XTH31, XTH7, XTR6, XYL4, YLS2, YLS5, YUC10, YUC5, YUC6, YUC9, ZAT6, ZEU1,
ZF14, ZF2, ZFN1, ZFP1, ZFP3, ZFP5, ZW2
